Cell type: Endothelial cell, Heart muscle
Species: Mus musculus
Database: CellMarker 2.0
Cell Ontology: CL:0000115
Papers: Developmental changes in myocardial B cells mirror changes in B cells associated with different organs. JCI insight 2020 (PMID 32663200) | Cell-Type-Specific Gene Regulatory Networks Underlying Murine Neonatal Heart Regeneration at Single-Cell Resolution. Cell reports 2020 (PMID 33296652) | Single-cell dual-omics reveals the transcriptomic and epigenomic diversity of cardiac non-myocytes. Cardiovascular research 2021 (PMID 33839759)
Tissue: Heart muscle
Condition: normal

Marker genes (3):
- Pecam1 (platelet/endothelial cell adhesion molecule 1): experiment (PMID 33296652)
- Fbln5 (fibulin 5): experiment (PMID 33296652)
- Cdh5 (cadherin 5): experiment (PMID 33296652)
